Organism: Mus musculus
Source: Gene Ontology annotations
Aspect: molecular function
Evidence codes: IBA biological aspect of ancestor; IEA electronic annotation; IPI physical interaction; ISO sequence orthology; ISS sequence or structural similarity

Genes annotated directly (5):
- Celf3 (CUGBP, Elav-like family member 3): enables, IPI with Rn7sk (has input Rn7sk) PMID:25145264
- Hexim1 (hexamethylene bis-acetamide inducible 1): enables, ISS; IBA; IEA; ISO
- Hexim2 (hexamethylene bis-acetamide inducible 2): enables, ISS; IBA; IEA; ISO
- Larp7 (La ribonucleoprotein 7, transcriptional regulator): enables, ISS; ISO
- Mepce (methylphosphate capping enzyme): enables, IEA; ISO

Genes annotated directly: enables, ISS; IEA; ISO (4):
- Ccnt1 (cyclin T1)
- Ccnt2 (cyclin T2)
- Cdk9 (cyclin dependent kinase 9)
- Ddx21 (DExD box helicase 21)

GO term: 7SK snRNA binding
Binding to a 7SK small nuclear RNA (7SK snRNA).
Identifier: GO:0097322
Synonyms: 7SK small nuclear RNA binding
Parent terms: is a snRNA binding
